Organism: Homo sapiens
Source: Enrichr library Rummagene transcription factors
Set type: gene sets mined from supplementary tables of open-access papers
Resource: https://rummagene.com/

Genes (534):
PAK5 HSP90AB1 SCN2B ST13P5 GLRA2 ARPC1A TENM3 TOB1 GUCY1B1 GABRG1 SPCS3 HSPE1 GABARAPL2 GPR85 XBP1 PEA15 RAB11A PCMT1 H4C1 RIMS4 MTUS2 SPTSSA RAB3C HSPA8 ATP6V1C1
BAIAP3 COX7B BAG4 GDE1 UBE2V2 RPL9 ST13 CDS1 LRRC8B PLCH1 NEXMIF SPINT2 MARCKSL1 PPM1E SCG3 SRP9 MAP1LC3B PTAR1 NKRF GNG12 GDA AP5M1 CRYAB GLO1 TMEM263
GHITM SELENOT LNX2 DNAJB1 MTMR6 CACYBP PPP1CB H2AC4 DNAJC25 ITM2B LRRTM2 SOX9 PLCG2 PEG10 TSPAN7 ZNF770 NCEH1 MOB4 GID4 GNG2 NFIL3 TMEM14EP ATP6V1E1 TENM2 CHMP4B
SLC19A2 ATXN7L3B HSPA1A SCOC ELOVL5 NCKAP1 PCDH20 KCNJ3 EXPH5 HSP90AB3P TRPC4 PJA2 VMA21 DNAJC25-GNG10 DCP2 HSF2 MAP1LC3B2 CRYM PRKG1 TNPO1 RPS24 YWHAH DYNLT3 TMED7 BNIP3L
ERH TRPM2 MOSMO DKK3 NDFIP2 EIF3L HACD2 ALG6 STAT4 H4C2 GNB4 NKIRAS1 SBDS LDHB RSL24D1 HSPA4L COX7C CCNI CITED2 H4C16 SRP14 MT-ND4 B4GALT5 ARL1 ARL5A
DNAJB4 KITLG DEGS1 GAPDH ARL5B BAG3 ZNF880 ANKRD37 PLK2 SIDT1 MMD CSRNP3 RNF2 OAT NAP1L3 PTGES3 RAB8B BEX1 SLC38A2 BRD3OS RNF11 FOSL2 STIP1 TPI1 ELOB
LEPROTL1 SNURF CEP20 PGAM4 PNMA2 ATP5MJ RAB23 MRPS6 SMIM13 RHOA COX5A TMEM9B RPS3A XK MTPN TM2D2 PPP1R2B PELO FTL SYN1 SIRAL1 CAB39 NUFIP2 MAPK1 ETNK1
FBXL5 ENC1 SOD1 ABI3BP SOCS5 CCDC117 PTBP3 LRRIQ1 DRC11 SLC25A4 HINT3 PRSS12 MAL2 MXD1 H4C13 PURB HPCAL4 RPL7 TPT1 TPP1 ZCCHC18 OTOF LDHA CEMIP2 LHX6
KIFAP3 HSPH1 DNAAF11 DSP UGCG EPHA6 YWHAZ SERPINI1 SAMD8 PPP1R2P1 BHLHE41 CHORDC1 SIAH2 MT-CO2 FSTL5 H4C9 AASDHPPT ST8SIA3 STMN2 SCAMP1 AKIRIN2 TMEM35A PAICS GSTO1 TMEM106B
COPS4 MAGEH1 RPS12 C1QL2 TSPYL1 RFK ALKBH5 RCAN2 CXADR TMEM167B ARL4A FAM234B EIF5AL1 HTR2A PYURF ENO1 ATPSCKMT RAP2A DGKE MDH2 TUBA1B TMEM14C LIN7C FAM8A1 IGSF10
TSPAN13 DDAH1 BTBD1 CRKL PFN2 EID1 COX6C RO60 MT-ATP8 PNMA1 ATP5F1C XRCC6 ZCCHC12 INSIG2 PPM1L SERINC1 DYNLL1 HERPUD1 FZD3 RPL34 MYL12A HOOK1 DNAJA4 UBE2D1 MGAT2
YPEL5 CTNNAL1 UBQLN2 CA4 SGTB COX6A1 H4C8 MANEAL CIBAR1 BPNT2 TESPA1 GCNT4 PPP3R1 ELOVL4 PRR13 CHMP4BP1 SLC2A14 ARHGAP29 TOMM20 ARL8B ATP5PB NT5C3A SNAP25 NDUFA5 HSPA13
ZNF483 SPRYD7 SOAT1 EEF1A1 IDS MGAT4A ARF1 MAP2K4 VDAC1 HSP90AA4P ATP5MC3 PNMA8A PGM2L1 GPM6A MT-ND4L CAMK4 ASNSD1 SLC2A3 RANBP6 TOMM70 EIF1AY TLCD4 SIAH3 GMFB MORF4L2
HGF HELB JHY UGP2 COXFA4 HIGD1A RTN1 AIDA NDUFB10 SUMO2 PGAP1 P2RX5 TCP1 NDUFV2 SLIRP TRAM1 AMIGO1 GNAL SPARCL1 MACIR ELFN1 H4C15 SLC12A5 BRMS1L MPC2
RAB39B HSP90AA1 PREPL MT-ND3 COL24A1 B4GAT1 HSPA1B RPL39 ADGRL2 TMEM33 UBB AHSA1 DNAJA1 PDXP CYRIA NAA50 ALG10B CLU SELENOK BEX2 AKAP5 RPL26L1 HEXIM1 NAP1L5 NUDT4
PEBP1 GTPBP8 DSTN ARPP19 P4HA1 LAPTM4B KRAS STARD3NL NEFM AZIN1 CLIP3 FKBP4 CSTB RAB1A FBXO33 HPRT1 H4C11 HSPD1 SLC5A3 CISD1 H4C4 MYL12B KBTBD7 SLC39A10 SNX3
CDC50A KIAA1143 CDH9 TTN DAPK1 EPM2AIP1 ELAVL2 PRKACB MT-CO1 HS2ST1 H4C5 PKIA RPS27 ARL15 PRPS2 RGS5 CHN1 YOD1 H4C3 PFN1 UBQLN1 RPL24 SULF1 RGS7BP ZFAND2A
SARAF PPP1R2 PRNP TMEM14DP CDKN1A RPLP1 ZNF24 STXBP6 HINT1 PCGF5 TWSG1 ST13P4 EIF5A ADGRF5 GRIN1 GPR22 BCL11A RGS2 RPL26 YWHAQ AP1S1 MDH1 HSPA5 MOAP1 BBS10
VTA1 SESN3 NDFIP1 GNG3 ATP6V1H CCNG1 H2AZ1 SUMO1 CCDC6 SELENOF FKBP1C MT-ATP6 MMGT1 CHMP2B TMEM14B SLC26A4 MLLT11 GABRB2 ANGPTL4 MT-ND5 ATP5PF CASP3 H4C12 MARCKS H4C14
SLF1 WDR82 ARL6IP1 TRIQK H4C6 LAMP5 FKBP1A KCNT1 ALG10 PGK1 LYSMD3 PNRC1 PTP4A1 GOLT1B CCT8 PIGH SF3B4 SH3BGRL2 PGRMC2 SERPINH1 ARL4C ATF3 TSPYL6 TPT1P8 H2AC8
MPP7 PDP1 LIX1L WNT10B UNC13C PCBP1 PSMD14 LRRC58 CD59 TMED7-TICAM2 MT-CO3 NUDT21 SDCBP PLEKHF2 RPS18 CDH12 MYO1B FAABTP DNAJB9 WDR47 EEF1A1P5 TUBB ATP6V1G1 TSPYL5 ATP6V1A
TPMT EIF1AX OLA1 ZMAT4 PGAM1 WDSUB1 TUBA4A H2BC18 HSPB1

Gene list: PMC9590125-40478 2022 1453 MOESM3 ESM.xlsx-OLIG2 UNIQUE DYS GENES-OLIG2 TLE Vs TL log2FoldChange 1 Padj 0 1 OLIG2
Study: PMC9590125
